# linoleate 9S-lipoxygenase activity (GO:1990136)

Organism: Mus musculus
Source: miEAA, GO Annotations indirect mature

microRNAs (2):
mmu-miR-3473c, mmu-miR-3059-5p
